GO term: mitotic cell cycle
Species: Xenopus laevis
Database: Gene Ontology annotations
Description: Progression through the phases of the mitotic cell cycle, the most common eukaryotic cell cycle, which canonically comprises four successive phases called G1, S, G2, and M and includes replication of the genome and the subsequent segregation of chromosomes into daughter cells. In some variant cell cycles nuclear replication or nuclear division may not be followed by cell division, or G1 and G2 phases may be absent.
Identifier: GO:0000278
Parent terms: is a cell cycle
Child terms with annotated genes: mitotic cell cycle process (134)
Aspect: biological process
Evidence codes: IDA direct assay; IEA electronic annotation; IMP mutant phenotype; ISS sequence or structural similarity

Genes annotated directly (4):
- arpp19.L (cAMP regulated phosphoprotein 19kDa L homeolog): acts upstream of or within, IDA PMID:21164013; IDA PMID:21164014
- ensa.S (endosulfine alpha S homeolog): acts upstream of or within, IDA PMID:21164013; IDA PMID:21164014
- mastl.L (microtubule associated serine/threonine kinase like L homeolog): acts upstream of or within, IMP PMID:16600872; IMP PMID:19680222; IMP PMID:21164013; IMP PMID:21164014
- ppp2r2d.S (protein phosphatase 2 regulatory subunit B, delta S homeolog): acts upstream of or within, IMP PMID:19696736

Genes annotated directly: acts upstream of or within, IEA (23):
- aurka.L (aurora kinase A L homeolog)
- aurka.S (aurora kinase A S homeolog)
- cul3.L (cullin 3 L homeolog)
- cul3.S (cullin 3 S homeolog)
- kif18a.L (kinesin family member 18A L homeolog)
- kif18b.L (kinesin family member 18B L homeolog)
- kif18b.S (kinesin family member 18B S homeolog)
- mis12.L (MIS12 kinetochore complex component L homeolog)
- mis12.S (MIS12 kinetochore complex component S homeolog)
- ncapd2.S (non-SMC condensin I complex subunit D2 S homeolog)
- snx18.L (sorting nexin 18 L homeolog)
- snx18.S (sorting nexin 18 S homeolog)
- snx33.L (sorting nexin 33 L homeolog)
- snx33.S (sorting nexin 33 S homeolog)
- snx9.L (sorting nexin 9 L homeolog)
- snx9.S (sorting nexin 9 S homeolog)
- usp16.L (ubiquitin specific peptidase 16 L homeolog)
- wee1.L (WEE1 G2 checkpoint kinase L homeolog)
- wee1.S (WEE1 G2 checkpoint kinase S homeolog)
- wee2.L (WEE2 oocyte meiosis inhibiting kinase L homeolog)
- wee2.S (WEE2 oocyte meiosis inhibiting kinase S homeolog)
- zw10.L (zw10 kinetochore protein L homeolog)
- zw10.S (zw10 kinetochore protein S homeolog)

Genes annotated directly: acts upstream of or within, ISS (4):
arpp19.S, nek9.L, plk1.S, setdb2.S

Further genes annotated to more specific terms (117):
naa50.S, chmp2a.L, ccnb2.S, reep4.S, mtmr3.L, nusap1.L, spc25.L, chmp7.L, taok1.S, cep126.L, ccnd2.L, lzts2.S, fbxl15.L, kif2a.L, donson.L, ticrr.L, clspn.S, fbxo31.L, pafah1b1.L, rad51.S, chmp4b.L, brcc3.L, chmp4c.L, spdl1.S, nabp2.L,
ticrr.S, pafah1b1.S, tipin.L, taok2.L, tacc3.S, atm.L, rad51.L, ccnb1.2.L, mad1l1.L, ncapd3.L, nusap1.S, mcidas.L, ncapg.L, spice1.L, bccip.L, tacc2.S, pola1.S, ccna2.L, ccna2.S, taok3.L, cdk14.L, taok1.L, ncaph.L, ppp1cc.L, kif2c.S,
ccnb2.L, pdcd6ip.L, ndc80.L, ccnd1.L, lzts2.L, mtmr4.S, ncaph.S, znf207.S, ccnb3.L, reep3.S, nsl1.L, skp2.L, tacc1.S, ccnb1.S, aurkb.L, ppp1cc.S, prkdc.L, notch1.L, spdl1.L, zwilch.S, babam2.L, fbxo31.S, babam1.L, foxm1.S, aurkb.S,
champ1.S, chfr.L, dtl.L, chek1.S, ska3.L, spast.S, ccnb1.L, seh1l.S, ccnb3.S, zfyve26.L, mtmr3.S, abraxas1.S, ndc80.S, bub1.L, stk10.S, ube2s.S, ccnb1.2.S, ube2s.L, bub1b.L, ran.L, kntc1.L, prmt5.S, map9.L, cdk1.L, tacc1.L,
ube2c.L, nabp2.S, dctn1.L, nbn.L, reep3.L, smc4.L, tpr.S, incenp.L, seh1l.L, mtmr4.L, dtl.S, eml4.S, arl3.S, cit.L, cdk1.S, tacc3.L, ccnd2.S
